# BOCKENHEIMER SYNDROME

Organism: Homo sapiens
Source: Rat Genome Database disease ontology annotations
Evidence codes: IAGP association of genotype and phenotype

This is a very rare condition characterized by extensive, circumscribed venous malformations (phlebectasias) involving all veins, including the smallest ones, on the arms and legs. It is present at birth (congenital) and is progressive during life. The venous dilatation can be seen beneath the skin on the arms and legs. It may occur on one or both sides.

Genes annotated directly (1):
- TEK (TEK receptor tyrosine kinase): IAGP from ClinVar PMID:19079259

Identifier: DOID:9000388
Synonyms: genuine diffuse phlebectasia
Parent terms: is a skin disease; is a genetic disease; is a hematopoietic system disease
